# BEST1

Organism: Homo sapiens
Source: Harmonizome dataset Pathway Commons Protein-Protein Interactions
Set type: interacting protein
Association: protein-protein associations from low-throughput or high-throughput protein-protein interaction data
Measurement: association by data aggregation

bestrophin 1. This gene encodes a member of the bestrophin gene family. This small gene family is characterized by proteins with a highly conserved N-terminus with four to six transmembrane domains. Bestrophins may form chloride ion channels or may regulate voltage-gated L-type calcium-ion channels. Bestrophins are generally believed to form calcium-activated chloride-ion channels in epithelial cells but they have also been shown to be highly permeable to bicarbonate ion transport in retinal tissue. Mutations in this gene are responsible for juvenile-onset vitelliform macular dystrophy (VMD2), also known as Best macular dystrophy, in addition to adult-onset vitelliform macular dystrophy (AVMD) and other retinopathies. Alternative splicing results in multiple variants encoding distinct isoforms.[provided by RefSeq, Nov 2008] (NCBI Entrez Gene Database, 7439)

Genes (4):
PPP2CA, PPP2R5A, PRKCA, PRKCD

Link: http://www.ncbi.nlm.nih.gov/gene/7439
